# HIP CIRCUMFERENCE ADJUSTED FOR BMI

Organism: Homo sapiens
Source: Enrichr library GWAS Catalog 2025
Set type: genes mapped to variants associated with a trait
Resource: https://www.ebi.ac.uk/gwas

Genes (926):
AAR2, ABCA1, ABCB9, ABCC1, ABCC10, ABCE1, ABHD15, ABRAXAS2, ABT1, ACAN, ACBD4, ACOXL, ACSS2, ACTR1A, ACVR1C, ADAM15, ADAMTS10, ADAMTS17, ADAMTS19, ADAMTS3, ADAMTS8, ADAMTSL3, ADAP2, ADCY3, ADCY4,
ADGRG6, ADGRV1, ADH1C, AFF3, AFG2A, AHCY, AHRR, AIF1, AK9, AKAP7, AKR1C4, AKTIP, ALDH3B2, ALPK3, AMPD3, AMZ1, ANAPC10, ANKRD11, ANKS1A, ANKS1B, ANTXR1, ANXA9, AOPEP, AOX1, AP3B1,
AP3D1, APAF1, APOLD1, ARFGEF1, ARFGEF2, ARHGAP42, ARHGAP44, ARHGEF3, ARID5B, ARL3, ARNT, ASPSCR1, ASTN1, ASTN2, ATAD1, ATAD5, ATG7, ATOH7, ATP13A2, ATP2B2, ATP2B4, ATXN3, AVL9, B4GALNT3, BABAM2,
BACH2, BAG6, BARX1, BAZ1A, BBS7, BCAR3, BCKDHB, BCL2L11, BCL2L2, BCL2L2-PABPN1, BCL6, BCL7A, BHLHE41, BICD2, BLTP3A, BMF, BMP2, BMP6, BNC2, BOD1, BOK, BOLA1, BSX, BTN1A1, BTN2A2,
BTN3A1, BTN3A2, BTNL2, C2, C5, CABLES1, CALCA, CALCB, CALCRL, CAMK2D, CAPZB, CARD9, CASKIN1, CASP1, CATIP, CATSPER3, CBFA2T2, CCDC3, CCDC33, CCDC62, CCDC66, CCDC85B, CCDC88B, CCDC91, CCDC92,
CCHCR1, CCND1, CCND3, CCT6A, CD2AP, CD79B, CDC14B, CDC16, CDC27, CDC42, CDH4, CDIP1, CDK5RAP1, CDK6, CDKN2C, CDSN, CENPW, CEP250, CEP41, CEP63, CERS2, CERS5, CFL2, CHCHD7, CHD8,
CHSY1, CIAO3, CLCN5, CLCN6, CLEC16A, CLIP1, CLOCK, CMIP, CMSS1, CNBD2, COBLL1, COL11A1, COL11A2, COL4A1, COL6A5, COL9A2, COLGALT2, COP1, COPB1, COPG1, COPS7A, COPZ2, CORO7, CORO7-PAM16, COX6A1,
COX7A2L, CPA1, CPA5, CPD, CPEB4, CPNE1, CRADD, CREB3L2, CREB5, CRHR1, CRIM1, CRIP3, CRISPLD1, CRLF3, CRYAB, CSGALNACT2, CSHL1, CSMD2, CSNK2B, CSPP1, CTBP2, CTDSPL, CTU2, CXXC5, CYBRD1,
CYP19A1, CYP21A2, CYTL1, DBNDD1, DCAF16, DCAF7, DCDC1, DCST2, DDX42, DDX60L, DEF6, DEF8, DENR, DIP2B, DIS3L2, DLEU7, DLGAP1, DMAC2, DNA2, DNAH10, DNAJA3, DNAJC27, DNASE1L2, DNLZ, DNM2,
DNM3, DNMT3A, DOCK3, DOT1L, DPEP1, DPP10, DRAM1, DSE, DYM, DYNC1I1, DYSF, E2F7, EBPL, ECRG4, EDEM2, EFCAB12, EFCAB13, EFCC1, EFEMP1, EFR3B, EGR2, EIF2AK3, EIF3H, ELOVL4, EMILIN2,
EML3, EML4, ENTR1, EPB41L1, EPB41L2, EPS15, ERC2, ERCC6L2, ERGIC3, ESR1, ETAA1, EXOSC9, EYA2, EYA4, FAF1, FAM110D, FAM133B, FAM13A, FAM184B, FAM53A, FBLN2, FBLN5, FBN1, FBN2, FBXW11,
FBXW2, FER, FER1L5, FEZ2, FGF12, FGF18, FGFR3, FGFR4, FHL2, FIG4, FIGN, FILIP1, FKBP4, FKBP5, FLI1, FLOT1, FNDC3B, FOSL1, FOXP1, FOXP2, FRMD8, FRS2, FSD2, FUBP1, FZD9,
GABBR1, GATAD2A, GATB, GDF5, GFPT2, GGT7, GHR, GHSR, GIGYF2, GIP, GLCCI1, GLI4, GLIS2, GMDS, GNA12, GNAS, GOLGA6L4, GORAB, GPANK1, GPD1, GPX6, GRAMD2A, GRB10, GRB14, GRK4,
GRM4, GRM8, GSDMC, GSS, GSTP1, GTPBP1, GYPA, GYPB, H1-4, H1-6, H2AC12, H2AC6, H2AC8, H2BC5, H2BC9, H3C4, H3C8, H4C1, H4C5, H4C8, H6PD, HABP4, HACE1, HAGHL, HAPLN3,
HCAR1, HDAC11, HDGFL2, HDGFL3, HECTD4, HECW2, HERPUD1, HFE, HHIP, HIP1R, HLA-B, HLA-C, HLA-DOB, HLA-DPA1, HLA-DPB1, HLA-DQA1, HLA-DQB1, HLA-DQB2, HLA-DRA, HLA-DRB1, HLA-DRB5, HLA-F, HLA-G, HMCES, HMCN1,
HMGA1, HMGA2, HMGN4, HMGXB4, HNRNPR, HOMER2, HOMEZ, HORMAD1, HOXC13, HRCT1, HRH1, HSD17B4, HSPB2, HTT, ID4, IFT122, IGF1, IGF1R, IGF2, IGF2BP1, IGF2BP2, IGF2BP3, IL20RB, ILRUN, IMPG1,
INPP5E, INS-IGF2, INSR, INTS7, IQCH, IRX1, ISG20, ISLR, ISOC1, ITCH, ITGA11, ITGA9, ITGB3, ITGB5, ITGB8, ITPR2, JARID2, JAZF1, JHY, KCNJ12, KCNJ15, KCNJ2, KCNQ1, KCNS3, KDM2A,
KDM4B, KIF1A, KIF1B, KIF27, KIZ, KLF13, KLF14, KLHL29, KLHL31, KMT5A, KNTC1, KPNB1, KSR2, L3MBTL3, LACTBL1, LATS2, LCORL, LHCGR, LHFPL5, LHX3, LIAT1, LIN28B, LIPH, LLPH, LMBR1,
LMX1A, LOXL1, LPA, LRRC43, LTA, LTBP1, LTBP2, LTBP3, LUZP1, LY86, LYZL1, MAB21L4, MACROD1, MAMSTR, MAP1LC3A, MAP1LC3C, MAP3K3, MAPT, MBTD1, MCFD2, MECOM, MED20, MEGF9, METRN, METTL15,
METTL16, METTL8, MFAP2, MFGE8, MFHAS1, MICA, MICB, MINAR2, MKRN2OS, MKX, MLXIP, MLXIPL, MMP24, MMP24OS, MOG, MOSPD2, MOV10, MPHOSPH9, MPPED2, MPZ, MROH9, MRPL11, MRPS21, MRTFB, MSH5,
MSI1, MSR1, MTERF4, MTMR11, MTRFR, MUC22, MUCL3, MYEOV, MYO18A, MYO1F, MYO5C, MYO6, MYPN, NCAPG, NCKAP1L, NCOA1, NCOA2, NCOA6, NCOR2, NCR3, NDRG2, NEDD4, NELFE, NF1, NFIA,
NFIC, NFKBIA, NFKBIL1, NFS1, NHEJ1, NKAIN1, NMBR, NMT1, NMU, NOSTRIN, NOTCH4, NPAS2, NPEPPS, NPPC, NPR3, NR3C1, NRDC, NRG2, NSD1, NSUN2, NTNG1, NUDT3, NUP37, OPTC, OR11A1,
OR2B2, OR2J2, OR2J3, OR5V1, OSBPL7, OTUD4, OTUD7B, OVOL1, PACS1, PACSIN1, PADI2, PALM2AKAP2, PAM16, PAPPA, PAPPA2, PARD3, PARD3B, PARP12, PASK, PBLD, PBX2, PC, PCDH15, PCDH7, PCGF5,
PCSK5, PDCD6, PDE11A, PDE3B, PDE8A, PDPK1, PEAK1, PEMT, PEPD, PEX1, PGP, PGPEP1L, PHF20, PHLPP1, PID1, PIEZO1, PIGC, PIGQ, PIGU, PIPOX, PITPNM2, PITX1, PLA2G4A, PLAG1, PLCD3,
PLCE1, PLEKHA1, PLLP, PLPPR1, PLXND1, PML, PNKD, PNPLA2, PNPLA7, PNPT1, POLA2, POM121, POM121L2, POMC, POU5F1, PPA2, PPARA, PPARD, PPARG, PPIF, PPM1A, PPM1B, PPP1R1C, PRAG1, PRICKLE1,
PRICKLE4, PRKAR2A, PRKG2, PROCR, PRORP, PRRC2A, PRRT1, PRRX1, PRSS16, PSMA1, PSMB9, PSMD4, PSMD5, PSORS1C1, PSORS1C2, PSTPIP1, PTCH1, PTH1R, PTPDC1, PTPN11, PTPN9, PTPRA, PUM1, PXDNL, PXMP4,
PXYLP1, QSOX2, RAB11FIP4, RAB18, RAB26, RAB40C, RABEP2, RAD51, RAD51B, RALGAPA1, RALY, RARB, RASA2, RASGEF1B, RBBP8, RBL2, RBM48, RBMS1, REEP3, RFLNA, RFLNB, RFNG, RFT1, RGL1, RGP1,
RHOD, RHOT2, RIC8B, RILPL2, RMI1, RNF135, RORA, RPL17, RPL6, RPS10, RPS10-NUDT3, RPS6KA5, RPS6KB2, RRAS2, RREB1, RRP15, RSPO2, RSPO3, RSRC2, RTKN2, RUFY2, RYBP, SACK1C, SAR1B, SBF2,
SBNO1, SCAND1, SCAND3, SCARB1, SCMH1, SCN4A, SCUBE3, SDC1, SDHA, SDHB, SDR16C5, SEC11A, SELENOP, SEMA3C, SENP6, SERPINA1, SERPINA10, SERPINB2, SERPINH1, SERPINI1, SETBP1, SETDB1, SFXN2, SGF29, SH2B2,
SH2B3, SH3GL3, SHLD1, SIPA1, SIX1, SKIC2, SKOR2, SLBP, SLC12A2, SLC17A1, SLC22A17, SLC22A2, SLC22A3, SLC22A7, SLC23A3, SLC24A3, SLC25A16, SLC25A37, SLC30A10, SLC35D2, SLC38A3, SLC44A2, SLC44A4, SLC9A9, SLIT3,
SMAD3, SMAD6, SMG6, SMIM29, SMLR1, SMOC2, SMOX, SNAP47, SNED1, SNF8, SNRPC, SNUPN, SNX10, SOCS2, SOX5, SPATA18, SPATA33, SPC25, SPDEF, SPIC, SPIRE2, SPOCD1, SPON1, SPPL3, SPRYD3,
SPSB1, SPTBN2, SPTY2D1, SRD5A3, SRL, SRP14, SRP54, SSPN, SSR1, ST7L, STC2, STIL, STOML1, STON1-GTF2A1L, STOX1, STX1A, SUFU, SULT1A1, SUPT3H, SUSD5, SUZ12, SV2A, SYN2, SYNE1, TAB2,
TACC3, TACR3, TAF11, TAP1, TAP2, TASOR, TBC1D14, TBX15, TBX21, TBX4, TCF15, TCF7L2, TCP11, TEAD1, TENT5A, TET1, TET2, TFAP4, TFPI, TGFB2, THAP4, TIPE3, TLCD3A, TLE3, TLK2,
TLL1, TMBIM1, TMBIM4, TMCC1, TMED7, TMEM165, TMEM270, TNFAIP8, TNFSF10, TNIK, TNXB, TOM1, TOMM6, TOP1, TOP1MT, TOP2A, TOP6BL, TPCN2, TPPP2, TRA2A, TRAPPC9, TRIM13, TRIM32, TRIM8, TRIP11,
TRMT11, TRPC4AP, TSBP1, TSC22D2, TSEN15, TSEN2, TSPAN3, TTBK1, TTC39A, TTC7A, TUFM, TULP1, TUT7, UBALD2, UBE2Z, UBE4B, UHRF1, UMAD1, UPF3A, UQCC1, UQCRH, USP37, USP49, UTP18, UXS1,
VARS1, VASN, VAV3, VEGFA, VEGFB, VGLL2, VGLL4, VHL, VIPR1, VPS33A, VPS37B, VPS45, VPS53, VRK2, VTA1, WASHC3, WBP11, WBP1L, WDR24, WNT3, WNT4, XKR6, XPC, XRN2, ZBTB38,
ZBTB7B, ZC3H11B, ZCCHC8, ZFAT, ZFP41, ZFP57, ZFYVE9, ZKSCAN3, ZKSCAN4, ZMIZ1, ZNF101, ZNF142, ZNF318, ZNF322, ZNF341, ZNF367, ZNF420, ZNF462, ZNF585A, ZNF628, ZNF638, ZNF664, ZNF678, ZNRF3, ZSCAN2,
ZSWIM5
